Organism: Sus scrofa
Source: Gene Ontology annotations
Aspect: biological process
Evidence codes: IEA electronic annotation

Genes annotated directly: involved in, IEA (7):
- VPS4B (vacuolar protein sorting 4 homolog B)
- CHMP2A (charged multivesicular body protein 2A)
- VPS4A (vacuolar protein sorting 4 homolog A)
- STAM (signal transducing adaptor molecule)
- ATP13A2 (ATPase cation transporting 13A2)
- SNF8 (SNF8 subunit of ESCRT-II)
- SDC1 (syndecan 1)

GO term: positive regulation of exosomal secretion
Any process that activates or increases the frequency, rate or extent of exosomal secretion.
Identifier: GO:1903543
Synonyms: positive regulation of exosomal secretory pathway; positive regulation of extracellular vesicular exosome secretion; positive regulation of secretion of exosome; up regulation of exosomal secretion; up regulation of exosomal secretory pathway; up regulation of extracellular vesicular exosome secretion
Parent terms: is a positive regulation of cellular component biogenesis; is a positive regulation of exocytosis; is a regulation of exosomal secretion
Regulates: positively regulates exosomal secretion
